Signature: Mouth_Janoueix-Lerosey04_23genes
Species: Homo sapiens
Database: GeneSigDB
Description: Table 1 List of genes showing significantly lower expression in 1pLOH as compared to 1p-normal neuroblastoma samples The mean expression levels in the 1pLOH and 1p-normal complete set of samples together with the standard deviations (s.d.) are indicated for the 23 genes showing a significantly lower expression level in at least two of the three comparisons *Six genes are common to the comparisons of 1pLOH versus 1p-normal complete set of samples  cell lines and primary tumours. **13 genes are common to the comparisons of 1pLOH versus 1p-normal complete set of samples and primary tumours. ***Four genes are common to the comparisons of 1pLOH versus 1pnormal complete set of samples and cell lines
Tissue: Brain
Study organism: Human
Platform: Custom cDNA Array
Source paper: PMID 15195138, Table11

Genes (18):
CDC42, ELOA, MTHFR, FAAP20, MFN2, MIIP, SLC35E2A, VAMP3, CAMK2N1, PEX14, MAD2L2, STMN1, FBXO6, VWA1, GNB1, CAPZB, CLSTN1, SELENON
